# Carcinoma, Periampullary

Organism: Homo sapiens
Source: miEAA, HMDD precursor

microRNAs (3):
hsa-mir-31, hsa-mir-375, hsa-mir-192
